chordoid glioma
Homo sapiens, Rat Genome Database disease ontology annotations

A high grade glioma that is characterized by the presence of epithelioid cells which express GFAP, and mucinous stroma which contains lymphoplasmacytic infiltrates.

Identifier: DOID:3774
Synonyms: chordoid glioma of 3rd ventricle; chordoid glioma of third ventricle; third ventricle chordoid glioma
Parent terms: is a brain glioma; is a cerebral ventricle cancer
Evidence codes: IAGP association of genotype and phenotype

Genes annotated directly (1):
- PRKCA (protein kinase C alpha): IAGP PMID:29476136
